S1PR3
Homo sapiens, Harmonizome dataset Pathway Commons Protein-Protein Interactions

sphingosine-1-phosphate receptor 3. This gene encodes a member of the EDG family of receptors, which are G protein-coupled receptors. This protein has been identified as a functional receptor for sphingosine 1-phosphate and likely contributes to the regulation of angiogenesis and vascular endothelial cell function. [provided by RefSeq, Jul 2008] (NCBI Entrez Gene Database, 1903)

Link: http://www.ncbi.nlm.nih.gov/gene/1903
Set type: interacting protein
Association: protein-protein associations from low-throughput or high-throughput protein-protein interaction data
Measurement: association by data aggregation

Genes (16):
- CXCR4 (C-X-C motif chemokine receptor 4)
- RAC1 (Rac family small GTPase 1)
- GNAI1 (G protein subunit alpha i1)
- ABCC1 (ATP binding cassette subfamily C member 1 (ABCC1 blood group))
- RHOB (ras homolog family member B)
- SRC (SRC proto-oncogene, non-receptor tyrosine kinase)
- RHOC (ras homolog family member C)
- RHOA (ras homolog family member A)
- CDC42 (cell division cycle 42)
- MAPK1 (mitogen-activated protein kinase 1)
- GNA13 (G protein subunit alpha 13)
- HTR1A (5-hydroxytryptamine receptor 1A)
- GNAQ (G protein subunit alpha q)
- AKT1 (AKT serine/threonine kinase 1)
- MAPK3 (mitogen-activated protein kinase 3)
- UBC (ubiquitin C)
